Organism: Drosophila melanogaster
Source: FlyEnrichr library GO Biological Process GeneRIF
Set type: genes linked to the term through PubMed papers that mention both

Genes (21):
Abl Arp2 Arp3 Ced-12 ena fra hh msk Pak3 pbl Rac1 Ras85D Rbf RhoGEF2 RhoGEF3 shg slpr spg Src64B Traf4 tum

Gene set: Rac protein signal transduction (GO:0016601)
